Gene list: Ganglioside GQ1c (d18:1/25:0)
Species: Homo sapiens
Database: Harmonizome dataset HMDB Metabolites of Enzymes
Link: http://www.hmdb.ca/metabolites/HMDB11959
Set type: metabolite
Association: protein-metabolite associations by manual literature curation
Measurement: association by literature curation

Genes (39):
B3GALT5, B3GNT5, CD1A, CD1B, CD1C, CD1D, CD1E, CPTP, GBA2, GBGT1, GLTP, GLTPD2, GM2A, GPAA1, LBP, NPC2, PIGA, PIGB, PIGC, PIGF, PIGG, PIGH, PIGK, PIGL, PIGM,
PIGN, PIGO, PIGP, PIGQ, PIGS, PIGT, PIGU, PIGV, PIGW, PIGX, PIGY, PIGZ, PLEKHA8, PLEKHA8P1
